# regulation of JUN kinase activity

Organism: Homo sapiens
Source: Harmonizome dataset GO Biological Process Annotations 2023
Set type: biological process
Association: gene-biological process associations from curated gene annotations
Measurement: association by literature curation

Any process that modulates the frequency, rate or extent of JUN kinase activity. (Gene Ontology, GO_0043506)

Genes (44):
ANKS1B, ARHGEF5, CCL19, DAB2IP, DKK1, DNAJA1, DUSP10, DUSP16, DUSP19, DVL2, DVL3, EDN1, ERN1, FZD10, GSTP1, HIPK3, MAP2K7, MAP3K10, MAP3K11, MAP3K12, MAP3K13, MAP3K4, MAP3K5, MAP3K7, MAP4K2,
MAPK8IP1, NPPA, PAK1, PDCD4, PPEF2, PTPN1, PTPN22, RPS3, SASH1, SERPINB3, TAOK3, TLR6, TLR9, TNF, TNFRSF11A, TRAF2, TRAF6, WNT5A, ZNF675

Link: http://amigo.geneontology.org/amigo/term/GO_0043506
